# anatomical structure morphogenesis (GO:0009653)

Organism: Arabidopsis thaliana
Source: miEAA, GO Annotations indirect mature

microRNAs (3):
- ath-miR160c-5p
- ath-miR160b
- ath-miR160a-5p
